GO term: oxoglutarate dehydrogenase (succinyl-transferring) activity
Species: Pseudomonas aeruginosa PAO1
Database: Gene Ontology annotations
Description: Catalysis of the reaction: N(6)-[(R)-lipoyl]-L-lysyl-[dihydrolipoyllysine-residue succinyltransferase] + 2-oxoglutarate + H+ = N(6)-[(R)-S(8)-succinyldihydrolipoyl]-L-lysyl-[dihydrolipoyllysine-residue succinyltransferase] + CO2.
Identifier: GO:0004591
Synonyms: oxoglutarate dehydrogenase (lipoamide) activity
Parent terms: is a oxidoreductase activity, acting on the aldehyde or oxo group of donors, disulfide as acceptor
Aspect: molecular function
Evidence codes: IBA biological aspect of ancestor; IEA electronic annotation

Genes annotated directly (1):
- sucA (2-oxoglutarate dehydrogenase subunit E1): enables, IEA; IBA
